Regulator (lncRNA or gene): Lnc-Myd88 (acetyl-CoA acyltransferase 1)
Species: Homo sapiens
Database: LncTarD

Positively regulated targets (1):
- MYD88 (MYD88 innate immune signal transduction adaptor): Hepatocellular carcinoma, histone modification, cell growth(+);cell metastasis(+); PMID 29022910
